Organism: Drosophila melanogaster
Source: Alliance of Genome Resources curated wild-type expression

Genes expressed here (1):
- kn (knot): (adult stage, in situ reporter) PMID:33149298

Structure: lobula columnar neuron LC17
Lobula columnar neuron whose cell body lies in the anterior area of the lateral cell body rind (Wu et al., 2016). It has its denser dendritic arbors in the boundary between lobula layers 2/3, where most of its synapses are found, and some diffuse branches near 3/4 and 5B (Wu et al., 2016; Tanaka and Clark, 2022). Its arbors span approximately 30 optic columns, overlapping with other LC17 cells (Wu et al., 2016). It projects to the most lateral of the ventral optic glomeruli of the PVLP (Wu et al., 2016). There are around 181 cells of this type (Wu et al., 2016).
Identifier: FBbt:00111752
Synonyms: LC17
Parent terms: is a lobula columnar neuron; is a secondary neuron; is a optic lobe wide-field columnar neuron
